Organism: Homo sapiens
Source: Probes & Drugs

Targets (5):
- LCK (LCK proto-oncogene, Src family tyrosine kinase): biochemical pActivity 4.66
- MAPK11 (mitogen-activated protein kinase 11): biochemical pActivity 8.76
- MAPK12 (mitogen-activated protein kinase 12): biochemical pActivity 8.46
- MAPK13 (mitogen-activated protein kinase 13): biochemical pActivity 8.46
- MAPK14 (mitogen-activated protein kinase 14): biochemical pActivity 8.46

Compound: PD005712
